sex differentiation
Xenopus tropicalis, Gene Ontology annotations

The establishment of the sex of an organism by physical differentiation.

Identifier: GO:0007548
Parent terms: is a developmental process involved in reproduction
Child terms with annotated genes: development of primary sexual characteristics (11); female sex differentiation (6); male sex differentiation (8)
Aspect: biological process
Evidence codes: IBA biological aspect of ancestor

Genes annotated directly: involved in, IBA (5):
dmrta1 dmrt1 dmrt2 dmrta2 dmrt3

Further genes annotated to more specific terms (12):
u2af2, lhcgr, srd5a2, ar, lhb, amh, srd5a1, fshr, nr0b1, cyp19a1, fshb, tcf21
